Organism: Homo sapiens
Source: Harmonizome dataset GDSC Cell Line Gene Expression Profiles
Set type: cell line
Association: gene-cell line associations by differential expression of gene across cell lines
Measurement: gene expression by microarray

High expression (116):
- CAB39 (calcium binding protein 39)
- COA4 (cytochrome c oxidase assembly factor 4 homolog)
- VBP1 (VHL binding protein 1)
- MTCP1 (mature T cell proliferation 1)
- PAAF1 (proteasomal ATPase associated factor 1)
- MAP3K13 (mitogen-activated protein kinase kinase kinase 13)
- BRCC3 (BRCA1/BRCA2-containing complex subunit 3)
- VNN3P (vanin 3, pseudogene)
- CDCA4 (cell division cycle associated 4)
- PSMA3 (proteasome 20S subunit alpha 3)
- CLDN1 (claudin 1)
- LAMC2 (laminin subunit gamma 2)
- RSPH6A (radial spoke head 6 homolog A)
- DBF4 (DBF4-CDC7 kinase regulatory subunit)
- ALKBH1 (alkB homolog 1, histone H2A dioxygenase)
- FOLR3 (folate receptor gamma)
- BMAL2 (basic helix-loop-helix ARNT like 2)
- CLIC2 (CLIC family member 2)
- CXCL10 (C-X-C motif chemokine ligand 10)
- CCT5 (chaperonin containing TCP1 subunit 5)
- PSMC1 (proteasome 26S subunit, ATPase 1)
- PPY2P (pancreatic polypeptide 2, pseudogene)
- PF4V1 (platelet factor 4 variant 1)
- GSK3B (glycogen synthase kinase 3 beta)
- OSR2 (odd-skipped related transciption factor 2)
- MED6 (mediator complex subunit 6)
- MRPL48 (mitochondrial ribosomal protein L48)
- APBA1 (amyloid beta precursor protein binding family A member 1)
- RBX1 (ring-box 1)
- FADD (Fas associated via death domain)
- DAAM1 (dishevelled associated activator of morphogenesis 1)
- LPAR3 (lysophosphatidic acid receptor 3)
- ZNHIT1 (zinc finger HIT-type containing 1)
- RIMS2 (regulating synaptic membrane exocytosis 2)
- DUSP10 (dual specificity phosphatase 10)
- TP53TG1 (TP53 target 1)
- POP7 (POP7 ribonuclease P/MRP subunit)
- UBE2L3 (ubiquitin conjugating enzyme E2 L3)
- SPRR2B (small proline rich protein 2B)
- ANXA2 (annexin A2)
- SAV1 (salvador family WW domain containing protein 1)
- GPR176 (G protein-coupled receptor 176)
- SEM1 (SEM1 26S proteasome subunit)
- NUBP1 (NUBP iron-sulfur cluster assembly factor 1, cytosolic)
- OTC (ornithine transcarbamylase)
- TNNT3 (troponin T3, fast skeletal type)
- VSNL1 (visinin like 1)
- SCT (secretin)
- H2BC11 (H2B clustered histone 11)
- NMU (neuromedin U)
- PTGS2 (prostaglandin-endoperoxide synthase 2)
- KRT31 (keratin 31)
- SERPINB7 (serpin family B member 7)
- MTMR1 (myotubularin related protein 1)
- CNGB1 (cyclic nucleotide gated channel subunit beta 1)
- SAA4 (serum amyloid A4, constitutive)
- MYH13 (myosin heavy chain 13)
- ARPC1A (actin related protein 2/3 complex subunit 1A)
- ZC3H12A (zinc finger CCCH-type containing 12A)
- ATP5MF (ATP synthase membrane subunit f)
- ITPRID2 (ITPR interacting domain containing 2)
- OVOL1 (ovo like transcriptional repressor 1)
- MATN3 (matrilin 3)
- ADORA2B (adenosine A2b receptor)
- SRI (sorcin)
- PDCD6 (programmed cell death 6)
- ROM1 (retinal outer segment membrane protein 1)
- GPR87 (G protein-coupled receptor 87)
- GOLGA5 (golgin A5)
- GLRX5 (glutaredoxin 5)
- LAIR2 (leukocyte associated immunoglobulin like receptor 2)
- CXCL1 (C-X-C motif chemokine ligand 1)
- KLF3 (KLF transcription factor 3)
- SLC25A40 (solute carrier family 25 member 40)
- IL36G (interleukin 36 gamma)
- DKC1 (dyskerin pseudouridine synthase 1)
- KCNQ4 (potassium voltage-gated channel subfamily Q member 4)
- IRX4 (iroquois homeobox 4)
- ALCAM (activated leukocyte cell adhesion molecule)
- TEX11 (testis expressed 11)
- FST (follistatin)
- SNAP29 (synaptosome associated protein 29)
- PDZD2 (PDZ domain containing 2)
- FOLR2 (folate receptor beta)
- NMB (neuromedin B)
- MAP4K5 (mitogen-activated protein kinase kinase kinase kinase 5)
- CLXN (calaxin)
- SOX15 (SRY-box transcription factor 15)
- CKM (creatine kinase, M-type)
- DEXI (Dexi homolog)
- SERPINH1 (serpin family H member 1)
- ERO1A (endoplasmic reticulum oxidoreductase 1 alpha)
- LITAF (lipopolysaccharide induced TNF factor)
- RBP1 (retinol binding protein 1)
- PPBP (pro-platelet basic protein)
- DLGAP5 (DLG associated protein 5)
- PDAP1 (PDGFA associated protein 1)
- HMOX2 (heme oxygenase 2)
- SERPINA7 (serpin family A member 7)
- PSMA2 (proteasome 20S subunit alpha 2)
- PTTG1 (PTTG1 regulator of sister chromatid separation, securin)
- FGFBP1 (fibroblast growth factor binding protein 1)
- UPK1B (uroplakin 1B)
- ADRB2 (adrenoceptor beta 2)
- SLC22A13 (solute carrier family 22 member 13)
- TNFRSF21 (TNF receptor superfamily member 21)
- ANXA2P2 (annexin A2 pseudogene 2)
- OSBPL3 (oxysterol binding protein like 3)
- GFI1B (growth factor independent 1B transcriptional repressor)
- HSD17B3 (hydroxysteroid 17-beta dehydrogenase 3)
- CLDN6 (claudin 6)
- SELENOT (selenoprotein T)
- CALML5 (calmodulin like 5)
- SIX5 (SIX homeobox 5)
- SGCA (sarcoglycan alpha)
- MCAT (malonyl-CoA-acyl carrier protein transacylase)

Low expression (209):
RPRD2, CYP20A1, SUZ12, MTG1, HDAC5, WDR19, GCN1, POLDIP2, HTRA2, GOSR1, POGZ, ZNF767P, NXPE3, WDR47, ATXN2L, METTL16, RHOT1, REM1, IFT20, ESYT1, VAMP7, TIGD6, WSB1, MKLN1, CRLF3,
DCAF8, ZNF202, SLC35E3, USP34, SLC37A4, VPS11, HERC2, DMXL1, FBXO11, MED12, POGK, TIMM22, BICRA, UBTF, TBCC, NPDC1, EXOC7, SSBP3, ZCCHC8, NLK, NFRKB, SCUBE3, HINFP, TBCD, WAS,
CENPT, SLC4A2, DYNC2I1, RALGAPA1, ARNT, SNX27, INTS3, TIAM2, RGL1, EIF1AX, GPD1L, CABIN1, DDX3X, TRAK2, PI4KB, TTLL3, PHF21A, TRIM3, NAT9, RAD51D, HOXA7, ABHD6, CDK5, SEH1L, COX10,
TCF25, CAMLG, MSTO1, ZRSR2, FASN, ASNSD1, AGTPBP1, ERAL1, VPS28, SCAP, UBA1, MATR3, IDUA, IQSEC2, LZTR1, PRPF3, PMS1, RBM6, LIMS2, ATM, NRG2, LIN7B, DAAM2, GIT1, CDK10,
ASPSCR1, GRINA, PMVK, DEPTOR, AXIN1, PLIN2, ID4, CBFA2T2, RAPGEF6, NAA35, SMYD5, SFSWAP, OPA3, RNF40, DDX42, PAQR6, PMPCB, PCOLCE2, UFC1, RRP1, SF3B4, GYPB, BRD8, GON4L, LPIN2,
SIRT2, FOXK2, ISCA1, YY1AP1, ZZEF1, QTRT1, ACIN1, DCTN1, DHX8, RNF14, DYM, LARP1, ALOX12, MCOLN1, USP21, TXLNA, ELK1, TSHR, RIC8B, NONO, DENR, CDK19, ADGRB3, LNPEP, PUS7,
CERS2, KMT2A, RMND5B, INVS, BPTF, GIT2, WNK1, IARS1, HEMK1, CHD1, VPS13C, MARCHF3, APOE, SESN1, CENPO, PRKAA2, BICRAL, GIMAP5, WDR45, DFFB, ZNF638, GNL3L, LRPPRC, EHMT2, NSF,
TRPM3, MCM3AP, CEP68, PDGFD, CHD1L, ELMO2, NISCH, AUP1, IL17RA, WDTC1, AHSA2P, CASC3, RNF34, SPOCK2, SPARCL1, DNAJC1, OGG1, MSI1, SEPHS2, MBD5, ADAR, ORC5, MED13L, SMG7-AS1, DELE1,
TSC22D4, THADA, GARRE1, HEATR3, CUX1, CAPN10, ARHGAP26, PPOX, DDT

Set: SCC-4
Human squamous cell carcinoma cell line; established from the squamous cell carcinoma of the tongue from a 55-year-old man after radio- and chemotherapy in 1980. (BRENDA Tissue and Enzyme Source Ontology, BTO_0003775)
